TFDP2 (Homo sapiens): relations recorded in MSigDB transcription factor motif sets

TFDP2 controls expression of ACBD6; ACO2; ADAMTS2; AK2; ALDH6A1; AP1S1; AP4M1; APH1A; APPL1; ARHGAP11A; ARHGAP6; ARID4A; ASXL2; ATAD2; ATAD5; ATF5; BRME1; BRMS1L; BRPF1; CAND1; CASP8AP2; CBX3; CCNT1; CDC20B; CDC25A [PMID 7623816, 8700224, 10373518, 10454584, 17531812, 23240008].
TFDP2 controls expression of CDC5L; CDC6 [PMID 9520412, 9774682, 9778043, 11719808, 12411495, 14633988 and 2 more]; CDCA7; CDK1 [PMID 7623816, 7929342, 9192872, 10766737, 11959842, 15510213]; CLSPN; CNOT9; CORT; CTDSPL2; DCK; DCTPP1; DLG3; DMD; DNAJC5G; DNAJC9; DNMT1; E2F1 [PMID 7958836, 7958837, 9192872, 9689056, 9724731, 10766737 and 12 more]; E2F3; E2F7; E2F8; EED [PMID 14532106]; EFNA5; EHBP1; EIF4A1; EMSY; EPHB1.
TFDP2 controls expression of EZH2 [PMID 14532106]; FANCC; FANCD2; FANCG; FBXO5 [PMID 11988738]; FHOD1; FIZ1; FKBP5; FMO4; GABRB3; GAPDH; GATA1; GEN1; GINS3; GLRA3; GMNN; GNL3; GON7; GPBP1; GPRC5B; GRIA4; GSPT1; H2AC12; H2AZ1; H2AZ2.
TFDP2 controls expression of H2BC12; H3C1; H4C1; HCN3; HIRA; HMGA1; HMGXB4; HNRNPA2B1; HNRNPD; HNRNPR; HNRNPUL1; HOXC10; HS6ST3; ID3; IL4I1; ILF3; ING3; IPO7; JADE1; JADE2; KANSL3; KBTBD6; KBTBD7; KCNA6; KCNS2.
TFDP2 controls expression of KIAA0825; KMT5A; LUC7L3; MAP3K7; MAPK6; MAPT; MAZ; MCM2; MCM3; MCM4; MCM6; MCM7; MCM8; MCMBP; MEPCE; MRPL40; MSH2; MSH5; MTF2; MXD3; MYC [PMID 1630819, 3045126, 3677090, 9671459, 9727977, 11418595 and 18 more]; MYH10; NABP2; NASP; NCL.
TFDP2 controls expression of NELL2; NFATC2IP; NIPBL; NOLC1; NR6A1; NRK; NUFIP2; NUP62; OTUD7B; PAN2; PAQR4; PAX6; PBRM1; PCIF1; PCLAF; PCNA [PMID 7623816, 8050359, 12782299]; PCSK1; PEG3; PHC1; PHF5A; PIM1; PKMYT1; PLAGL1; PODN; POLA1 [PMID 7623816, 8114698, 8114719, 12748276, 15014447].
TFDP2 controls expression of POLD1; POLD3; POLE2; POLE4; POLR1G; POLR2A; POU4F1; PPIG; PPM1D; PRKDC; PRP4K; PRPS1; PRPS2; PTMA; RANBP1 [PMID 10187822]; RASAL2; RAVER1; RBL1 [PMID 7791762, 17531812]; RET; RIBC1; RMI2; RPS20; RPS6KA5; RRM2 [PMID 7623816, 15014447, 23954429]; RTBDN.
TFDP2 controls expression of SASS6; SEMA6A; SLC9A5; SLC9A7; SLCO3A1; SLITRK4; SMAD6; SMC1A; SMC3; SMC6; SNRPD1; SOAT1; SP3; SPINK5; SPTB; SRSF1; SRSF7; STAG1; STK35; STMN1; STT3B; SUMO1; SUV39H1; SYNCRIP; SYNGR4.
TFDP2 controls expression of TAOK1; TAOK2; TBX6; TFAP4; THAP8; TLE3; TMEM108; TMEM143; TMEM187; TMPO; TOPBP1; TRA2B; TRIM39; TRMT13; TRMT2A; TRMT6; TYRO3; UBR7; UGGT1; UNG; USP37; VCAN; WBP2NL; WDR62; YBX2.
TFDP2 controls expression of YTHDC1; ZBTB4; ZCCHC8; ZCWPW1; ZIM2; ZNF362; ZNF367; ZNF503; ZNF524; ZNF565; ZNF644; ZNF687.
TFDP2 has its expression controlled by AR; ATF3; CEBPB; DBP; FOXA1; FOXA2; FOXF2; FOXO4; GATA4; HAND1; HNF1A; HOXA9; IRF1; IRF8; LEF1; LHX3; MAZ; MEIS1; NFE2L1; NFIL3; NKX2-1; PBX1; REPIN1; SMAD3; SOX5.
TFDP2 has its expression controlled by SOX9; TAL1; TCF3; TCF4; TEAD1; TEF; TP53; VSX1.